Set: Dual Inferior Vena Cava MP:0011683
Species: Mus musculus
Database: Enrichr library MGI Mammalian Phenotype Level 4 2024
Set type: genes associated with a phenotype
Resource: http://www.informatics.jax.org/

Genes (30):
Daw1 Dnah5 Tbc1d32 Cog6 Anks6 Tent5c Ccdc39 Fuz Pdgfra Ehbp1l1 Plxnd1 Mybphl Drc1 Brd2 Cmip Ift27 Psme4 Flvcr2 Dnaaf3 Trappc9 Adamts3 Dnai1 Celf4 Sh3pxd2a Dnah11
Tulp4 Prmt7 Adcy9 Setd5 Odad2
